# retina vasculature morphogenesis in camera-type eye

Organism: Danio rerio
Source: Gene Ontology annotations
Aspect: biological process
Evidence codes: IBA biological aspect of ancestor

The process in which the vasculature of the retina is generated and organized.

Genes annotated directly (1):
- fzd4 (frizzled class receptor 4): involved in, IBA

Further genes annotated to more specific terms (2):
- cfi (complement factor I)
- lmo2 (LIM domain only 2 (rhombotin-like 1))

Identifier: GO:0061299
Synonyms: retinal vasculature morphogenesis
Parent terms: is a anatomical structure morphogenesis; part of retina vasculature development in camera-type eye
Child terms with annotated genes: retinal blood vessel morphogenesis (2)
